Organism: Mus musculus
Source: RegNetwork

Targets (24):
Agpat1 Cep85 Atp1a1 Ptpn14 Dcaf11 Slain2 Lfng Cpn1 Calca Rps6kb1 Gnas Nrxn3 Hnrnpf C1qtnf6 Sgms1 Cdk13 Npm1 Ino80d Atl2 Cabp5 Mier1 Zfp318 Nppc AI597468

Regulator: mmu-miR-488-5p
